# Udp xylose

Organism: Homo sapiens
Source: DSigDB
Evidence: text mining of abstracts

Genes named with it (3):
- GLUD1 (glutamate dehydrogenase 1): PMID 22023070, 22500028, 23053089, 24633587, 20226781
- NDUFA5 (NADH:ubiquinone oxidoreductase subunit A5): PMID 20118241, 20847005, 22023070, 20529859, 22810237
- POMGNT2 (protein O-linked mannose N-acetylglucosaminyltransferase 2 (beta 1,4-)): PMID 19940119, 20729481, 21175894, 20198421, 23053089, 22117070
